Organism: Homo sapiens
Source: Harmonizome dataset CTD Gene-Chemical Interactions
Set type: chemical
Association: gene-chemical associations by manual literature curation
Measurement: association by literature curation

Genes (18):
- STK11 (serine/threonine kinase 11)
- ACACA (acetyl-CoA carboxylase alpha)
- CASP12 (caspase 12 (gene/pseudogene))
- RELA (RELA proto-oncogene, NF-kB subunit)
- PTGS2 (prostaglandin-endoperoxide synthase 2)
- CASP3 (caspase 3)
- CASP7 (caspase 7)
- BID (BH3 interacting domain death agonist)
- CFLAR (CASP8 and FADD like apoptosis regulator)
- PARP1 (poly(ADP-ribose) polymerase 1)
- GSK3B (glycogen synthase kinase 3 beta)
- CASP8 (caspase 8)
- BCL2L1 (BCL2 like 1)
- CREB1 (cAMP responsive element binding protein 1)
- NFKBIA (NFKB inhibitor alpha)
- CASP9 (caspase 9)
- AKT1 (AKT serine/threonine kinase 1)
- ABCB1 (ATP binding cassette subfamily B member 1)

Set: rubimaillin
Link: http://ctdbase.org/detail.go?type=chem&acc=C046245
